Organism: Homo sapiens
Source: miEAA, miRTarBase mature

microRNAs (1):
hsa-miR-455-3p

microRNA set: BAIAP2
